Gene list: tlr21
Species: Danio rerio
Database: FishEnrichr library GO Biological Process 2018
Set type: genes annotated to a Gene Ontology biological process

Genes (33):
- fpr1 (formyl peptide receptor 1)
- cxcl19 (chemokine (C-X-C motif) ligand 19)
- si:dkey-42l23
- ptger2b (prostaglandin E receptor 2b (subtype EP2))
- cxcl8a (C-X-C motif chemokine ligand 8a)
- tnfa (tumor necrosis factor a (TNF superfamily, member 2))
- si:ch211-261n11
- si:ch211-240b21
- ccl19b (C-C motif chemokine ligand 19b)
- LOC100002392 (chemokine CCL-C17a)
- tlr19.1 (toll-like receptor 19, tandem duplicate 1)
- cd44a (CD44 molecule (IN blood group) a)
- ccl32a
- ccl20b (C-C motif chemokine ligand 20b)
- LOC101883994
- ccl19a
- LOC100334604
- tlr4al (toll-like receptor 4a, like)
- gucy1a1 (guanylate cyclase 1 soluble subunit alpha 1)
- cxcl32b
- cxcl8b
- xcl32a
- ptgfr (prostaglandin F receptor (FP))
- mpx (myeloid-specific peroxidase)
- utp25 (UTP25 small subunit processor component)
- si:dkey-23c22
- nrros (negative regulator of reactive oxygen species)
- ntrk1 (neurotrophic tyrosine kinase, receptor, type 1)
- ptger2a (prostaglandin E receptor 2a (subtype EP2))
- cxcl11.7 (C-X-C motif chemokine ligand 11, tandem duplicate 7)
- ccl20a
- tlr18 (toll-like receptor 18)
- LOC101885604 (C3a anaphylatoxin chemotactic receptor)
